Organism: Canis lupus familiaris
Source: Gene Ontology annotations
Aspect: molecular function
Evidence codes: IBA biological aspect of ancestor; IEA electronic annotation

Genes annotated directly (4):
- SLC25A21 (solute carrier family 25 member 21): enables, IEA
- SLC13A2 (solute carrier family 13 member 2): enables, IBA; IEA
- SLC22A6 (solute carrier family 22 member 6): enables, IEA
- SLC25A11 (solute carrier family 25 member 11): enables, IEA

GO term: alpha-ketoglutarate transmembrane transporter activity
Enables the transfer of alpha-ketoglutarate from one side of a membrane to the other. Alpha-ketoglutarate (or oxoglutarate) is a compound with important roles in carbohydrate and amino acid metabolism, especially in transamination reactions and as a component of the TCA cycle.
Identifier: GO:0015139
Synonyms: 2-oxoglutarate transporter activity
Parent terms: is a dicarboxylic acid transmembrane transporter activity
Child terms with annotated genes: oxoglutarate:malate antiporter activity (1)
